Disease: Glycogen storage disease due to liver phosphorylase kinase deficiency
Species: Homo sapiens
Database: Orphanet rare diseases and associated genes
Description: Glycogen storage disease (GSD) due to liver phosphorylase kinase (PhK) deficiency is a benign inborn error of glycogen metabolism characterized by hepatomegaly, growth retardation, and mild delay in motor development during childhood.
Identifier: ORPHA:264580
Parent terms: is a Glycogen storage disease due to phosphorylase kinase deficiency; is a Rare metabolic liver disease

Associated genes (2):
- PHKA2 (phosphorylase kinase regulatory subunit alpha 2): disease-causing germline mutation(s)
- PHKG2 (phosphorylase kinase catalytic subunit gamma 2): disease-causing germline mutation(s)
